Organism: Xenopus laevis
Source: Alliance of Genome Resources disease annotations
Evidence codes: IEA electronic annotation

Associated genes (20):
- abo.2.L (ABO, alpha 1-3-N-acetylgalactosaminyltransferase and alpha 1-3-galactosyltransferase gene 2 L homeolog): implicated via orthology, IEA based on ABO (Hsa)
- abo.3.L (ABO, alpha 1-3-N-acetylgalactosaminyltransferase and alpha 1-3-galactosyltransferase gene 3 L homeolog): implicated via orthology, IEA based on ABO (Hsa)
- abo.4.L (ABO, alpha 1-3-N-acetylgalactosaminyltransferase and alpha 1-3-galactosyltransferase gene 4 L homeolog): implicated via orthology, IEA based on ABO (Hsa)
- abop.L: implicated via orthology, IEA based on ABO (Hsa)
- ak1.L (adenylate kinase 1 L homeolog): implicated via orthology, IEA based on AK1 (Hsa)
- ak1.S (adenylate kinase 1 S homeolog): implicated via orthology, IEA based on AK1 (Hsa)
- cd59.L (CD59 molecule (CD59 blood group) L homeolog): implicated via orthology, IEA based on CD59 (Hsa)
- gclc.L (glutamate-cysteine ligase, catalytic subunit L homeolog): implicated via orthology, IEA based on GCLC (Hsa)
- gclc.S (glutamate-cysteine ligase, catalytic subunit S homeolog): implicated via orthology, IEA based on GCLC (Hsa)
- gpx1.L (glutathione peroxidase 1 L homeolog): implicated via orthology, IEA based on GPX1 (Hsa)
- gpx1.S (glutathione peroxidase 1 S homeolog): implicated via orthology, IEA based on GPX1 (Hsa)
- hmox1.L (heme oxygenase 1 L homeolog): implicated via orthology, IEA based on HMOX1 (Hsa)
- hmox1.S (heme oxygenase 1 S homeolog): implicated via orthology, IEA based on HMOX1 (Hsa)
- itpa.L (inosine triphosphatase L homeolog): implicated via orthology, IEA based on ITPA (Hsa)
- itpa.S (inosine triphosphatase S homeolog): implicated via orthology, IEA based on ITPA (Hsa)
- pgk1.L (phosphoglycerate kinase 1 L homeolog): implicated via orthology, IEA based on PGK1 (Hsa)
- pgk1.S (phosphoglycerate kinase 1 S homeolog): implicated via orthology, IEA based on PGK1 (Hsa)
- rhag.L (Rh associated glycoprotein L homeolog): implicated via orthology, IEA based on RHAG (Hsa)
- rhag.S (Rh associated glycoprotein S homeolog): implicated via orthology, IEA based on RHAG (Hsa)
- rhagl.L (Rh associated glycoprotein like L homeolog): implicated via orthology, IEA based on RHAG (Hsa)

Further genes annotated to more specific terms (139):
adamts13.L alad.L alad.S alb.L alb.S ammecr1.L ammecr1.S ank1.L ank1.S apob.L apob.S apoe.L apoe.S atp11c.L atp11c.S atrx.L atrx.S bcl11a.L bcl11a.S c1galt1c1.L c1galt1c1.S c3.L c3.S c5.L cd36.L
cd36.S cd40lg.L cd40lg.S cdan1.L cfb.L cfb.S cfh.L cfh.S cfi.L cfi.S col1a1.L col1a1.S ctla4.L ctla4.S cttn.L cttn.S cxcr4.L cxcr4.S cyb5a.L cyb5a.S cyb5r3.L cyb5r3.S epb41.L epb41.S epb42.L
epb42.S ephb4.L ephb4.S f2.L f2.S f3.L f3.S g6pd.L g6pd.S gata1.L gata1.S gch1.L gch1.S gh1.L gh1.S gpi.L gpi.S gsr.L gss.L gstm1.S gstt1.L hamp.L hamp.S hba1.L hba1.S
hba2.L hba2.S hbe1.L hbg1.L hbg2.L hbg2.S hbs1l.L hk1.L hk1.S hmbs.L ifng.L ifng.S il10.L il10.S il1b.L il1b.S il6.L il6.S ins.L ins.S kcnn4.L kcnn4.S kif23.L kif23.S lbr.L
lbr.S lpin2.L lpin2.S mbl2.L mthfr.L mthfr.S nos3.L nppb.L nppb.S nt5c3a.L pecam1.L pecam1.S piezo1.L piezo1.S piezo2.L piezo2.S piga.L pigt.L pklr.L pklr.S pla2g7.L plat.L racgap1.2.L racgap1.L racgap1.S
sec23b.L sftpa1.L slc4a1.L slc4a1.S sptb.L tert.L tgfb1.L tgfb1.S tnf.L tnf.S tpi1.L tpi1.S vegfa.L vegfa.S

Disease: hemolytic anemia
A normocytic anemia that is characterized by the rate of descruction of red blood cells exceeding the rate than they can be made.
Identifier: DOID:583
Parent terms: is a normocytic anemia
Child terms with annotated genes: Rh deficiency syndrome (3); hemolytic-uremic syndrome (18); hemoglobinuria (7); congenital hemolytic anemia (134); autoimmune hemolytic anemia (2)
